GO term: retinoid metabolic process
Species: Canis lupus familiaris
Database: Gene Ontology annotations
Description: The chemical reactions and pathways involving retinoids, any member of a class of isoprenoids that contain or are derived from four prenyl groups linked head-to-tail. Retinoids include retinol and retinal and structurally similar natural derivatives or synthetic compounds, but need not have vitamin A activity.
Identifier: GO:0001523
Synonyms: retinoid metabolism
Parent terms: is a diterpenoid metabolic process
Child terms with annotated genes: vitamin A metabolic process (2); retinol metabolic process (27); retinoic acid metabolic process (11); retinal metabolic process (9)
Aspect: biological process
Evidence codes: IBA biological aspect of ancestor; IDA direct assay; IEA electronic annotation; ISS sequence or structural similarity

Genes annotated directly (3):
- RDH5 (retinol dehydrogenase 5): involved in, IBA; IEA
- RPE65 (retinoid isomerohydrolase RPE65): involved in, IDA PMID:16150724; IEA; ISS
- DHRS3 (dehydrogenase/reductase 3): involved in, IBA; IEA

Genes annotated directly: involved in, IEA (9):
RDH11, RGR, RETSAT, DGAT1, ADH4, CLPS, BCO1, RARRES2, TTR

Further genes annotated to more specific terms (31):
BCO2 ALDH1A1 CYP26A1 RDH13 CYP2D6 AWAT2 LRAT PNPLA2 PLB1 LOC100856515 DGAT2 RBP1 AKR1B1 CYP26C1 RDH10 CYP26B1 LIPE ALDH8A1 ALDH1A3 DHRS4 RDH14 HSD17B6 SDR9C7 CYP1A2 PNPLA4
RDH12 LOC100856533 RDH8 CYP1A1 SDR16C5 DHRS9
